arginine-tRNA ligase activity
Xenopus laevis, Gene Ontology annotations

Catalysis of the reaction: ATP + L-arginine + tRNA(Arg) = AMP + diphosphate + L-arginyl-tRNA(Arg).

Identifier: GO:0004814
Synonyms: arginyl-tRNA synthetase activity
Parent terms: is a aminoacyl-tRNA ligase activity
Aspect: molecular function
Evidence codes: IEA electronic annotation; ISS sequence or structural similarity

Genes annotated directly (3):
- dalrd3.L (DALR anticodon binding domain containing 3 L homeolog): enables, IEA
- rars1.S (arginyl-tRNA synthetase 1 S homeolog): enables, IEA
- rars2.S (arginyl-tRNA synthetase 2, mitochondrial S homeolog): enables, IEA; ISS
